Organism: Homo sapiens
Source: miEAA, miRPathDB GO Biological process mature

microRNAs (139):
- hsa-miR-195-5p
- hsa-miR-103a-3p
- hsa-miR-26a-5p
- hsa-miR-429
- hsa-miR-31-5p
- hsa-miR-30b-5p
- hsa-miR-503-5p
- hsa-miR-125a-5p
- hsa-miR-574-3p
- hsa-miR-29b-3p
- hsa-miR-6870-5p
- hsa-miR-210-3p
- hsa-miR-4526
- hsa-miR-3659
- hsa-miR-92a-3p
- hsa-miR-218-5p
- hsa-miR-17-5p
- hsa-miR-130b-3p
- hsa-miR-15b-5p
- hsa-miR-424-5p
- hsa-miR-98-5p
- hsa-miR-185-5p
- hsa-miR-128-3p
- hsa-miR-646
- hsa-miR-452-5p
- hsa-miR-214-3p
- hsa-miR-19a-3p
- hsa-miR-17-3p
- hsa-miR-365a-3p
- hsa-miR-186-5p
- hsa-miR-543
- hsa-miR-615-3p
- hsa-miR-125b-5p
- hsa-miR-183-5p
- hsa-miR-486-3p
- hsa-miR-221-3p
- hsa-miR-33a-5p
- hsa-miR-18a-5p
- hsa-miR-138-5p
- hsa-miR-20b-5p
- hsa-miR-153-3p
- hsa-let-7a-5p
- hsa-miR-192-5p
- hsa-miR-141-3p
- hsa-miR-181a-5p
- hsa-miR-193a-3p
- hsa-miR-223-3p
- hsa-miR-145-5p
- hsa-miR-505-5p
- hsa-miR-191-5p
- hsa-miR-4791
- hsa-miR-7-5p
- hsa-miR-203a-3p
- hsa-miR-135a-5p
- hsa-miR-4716-3p
- hsa-miR-625-5p
- hsa-miR-30e-5p
- hsa-miR-26b-5p
- hsa-miR-6730-3p
- hsa-miR-34b-5p
- hsa-miR-30d-5p
- hsa-miR-519a-3p
- hsa-miR-96-5p
- hsa-miR-100-5p
- hsa-miR-30c-5p
- hsa-miR-34a-3p
- hsa-miR-34a-5p
- hsa-miR-93-5p
- hsa-miR-146a-5p
- hsa-miR-152-3p
- hsa-miR-148a-3p
- hsa-miR-107
- hsa-miR-494-3p
- hsa-miR-9-3p
- hsa-miR-892b
- hsa-miR-376a-5p
- hsa-miR-582-5p
- hsa-miR-454-3p
- hsa-miR-34c-5p
- hsa-miR-32-5p
- hsa-miR-126-3p
- hsa-miR-3617-5p
- hsa-miR-4524b-5p
- hsa-let-7c-5p
- hsa-miR-20a-5p
- hsa-miR-9-5p
- hsa-miR-142-3p
- hsa-miR-519c-3p
- hsa-miR-148b-3p
- hsa-miR-155-5p
- hsa-miR-132-3p
- hsa-miR-29a-3p
- hsa-miR-448
- hsa-miR-215-5p
- hsa-miR-200a-3p
- hsa-miR-541-5p
- hsa-miR-340-5p
- hsa-miR-106b-5p
- hsa-miR-497-5p
- hsa-miR-708-5p
- hsa-miR-181c-5p
- hsa-miR-27a-3p
- hsa-miR-487b-3p
- hsa-miR-181b-5p
- hsa-miR-30a-5p
- hsa-miR-130a-3p
- hsa-miR-21-5p
- hsa-miR-3201
- hsa-miR-451a
- hsa-miR-7111-5p
- hsa-miR-29c-3p
- hsa-miR-323a-3p
- hsa-miR-16-5p
- hsa-miR-22-3p
- hsa-miR-124-3p
- hsa-miR-744-5p
- hsa-miR-6838-5p
- hsa-miR-200b-3p
- hsa-miR-6805-5p
- hsa-miR-449a
- hsa-miR-92b-3p
- hsa-miR-199a-3p
- hsa-miR-206
- hsa-miR-133b
- hsa-miR-212-3p
- hsa-miR-205-5p
- hsa-miR-518c-3p
- hsa-miR-15a-5p
- hsa-miR-4524a-5p
- hsa-miR-27b-3p
- hsa-miR-182-5p
- hsa-miR-19b-3p
- hsa-miR-6794-5p
- hsa-miR-199a-5p
- hsa-miR-140-5p
- hsa-miR-4723-5p
- hsa-miR-193b-3p
- hsa-miR-101-3p
- hsa-miR-200c-3p

microRNA set: protein modification process
